Organism: Gallus gallus
Source: Gene Ontology annotations
Aspect: biological process
Evidence codes: IEA electronic annotation

Genes annotated directly (1):
- TRPV4 (transient receptor potential cation channel subfamily V member 4): involved in, IEA

GO term: positive regulation of macrophage inflammatory protein 1 alpha production
Any process that activates or increases the frequency, rate, or extent of production of macrophage inflammatory protein 1 alpha.
Identifier: GO:0071642
Synonyms: positive regulation of CCL3 production; positive regulation of chemokine (C-C motif) ligand 3 production; positive regulation of MIP-1a production
Parent terms: is a positive regulation of chemokine production; is a regulation of macrophage inflammatory protein 1 alpha production
Regulates: positively regulates macrophage inflammatory protein-1 alpha production
